Organism: Caenorhabditis elegans
Source: WormEnrichr library Pfam Domains 2019
Set type: genes whose proteins contain a domain or belong to a family

Genes (39):
- dpy-31 (Zinc metalloproteinase dpy-31)
- hch-1 (Zinc metalloproteinase nas-34)
- nas-1 (Zinc metalloproteinase nas-1)
- nas-10 (Zinc metalloproteinase nas-10)
- nas-11 (Zinc metalloproteinase nas-11)
- nas-12 (Zinc metalloproteinase nas-12)
- nas-13 (Zinc metalloproteinase nas-13)
- nas-14 (Zinc metalloproteinase nas-14)
- nas-15 (Zinc metalloproteinase nas-15)
- nas-16 (Zinc metalloproteinase nas-16)
- nas-17 (Zinc metalloproteinase nas-17)
- nas-18 (Zinc metalloproteinase nas-18)
- nas-19 (Zinc metalloproteinase nas-19)
- nas-2 (Zinc metalloproteinase nas-2)
- nas-20 (Zinc metalloproteinase nas-20)
- nas-21 (Zinc metalloproteinase-like protein nas-21)
- nas-22 (Zinc metalloproteinase nas-22)
- nas-23 (Zinc metalloproteinase nas-23)
- nas-24 (Zinc metalloproteinase nas-24)
- nas-25 (Zinc metalloproteinase nas-25)
- nas-27 (Zinc metalloproteinase nas-27)
- nas-28 (Zinc metalloproteinase nas-28)
- nas-29 (Zinc metalloproteinase nas-29)
- nas-3 (Zinc metalloproteinase nas-3)
- nas-30 (Zinc metalloproteinase nas-30)
- nas-31 (Zinc metalloproteinase nas-31)
- nas-32 (Zinc metalloproteinase nas-32)
- nas-33 (Zinc metalloproteinase nas-33)
- nas-36 (Zinc metalloproteinase nas-36)
- nas-37 (Zinc metalloproteinase nas-37)
- nas-38 (Zinc metalloproteinase nas-38)
- nas-39 (Zinc metalloproteinase nas-39)
- nas-4 (Metalloendopeptidase;Zinc metalloproteinase nas-4)
- nas-5 (Zinc metalloproteinase nas-5)
- nas-6 (Metalloendopeptidase;Zinc metalloproteinase nas-6)
- nas-7 (Zinc metalloproteinase nas-7)
- nas-8 (Zinc metalloproteinase nas-8)
- nas-9 (Zinc metalloproteinase nas-9)
- toh-1 (Zinc metalloproteinase nas-26)

Gene list: Astacin
